Transcription factor: RAS/ERK
Species: Homo sapiens
Database: TransmiR v3, literature

Activated microRNAs (1):
- hsa-mir-21: PMID 20154725
